# SLC25A24

Organism: Homo sapiens
Source: Enrichr library BioPlex 2017
Set type: proteins that physically interact with the named protein or belong to its complex
Resource: http://bioplex.hms.harvard.edu/

Genes (15):
TMEM108, TOMM22, SLC2A12, TMEM171, ACVRL1, SLC22A6, LPAR6, SLC1A5, SLC15A1, GYG2, APLNR, SLC60A1, BSG, SLC39A9, GLMP
